Organism: Rattus norvegicus
Source: miRDB v6.0
Method: targets predicted by MirTarget, scored from 50 to 100; a score above 80 is most likely real

Predicted targets, score 80 to 90 (24):
Sort1 Sorl1 Exosc4 Map2 Vxn Tmod3 Gpsm2 Col9a1 Cfap97 Gopc Ucp3 Dcdc2a Ywhaz Tmed7 Agtr1a Ubash3b Vps41 Zbtb1 Dse Lratd1 Rfx6 Tenm3 Ppp3ca Nlgn1

Predicted targets, score 90 to 100 (7):
Calb1, Mark3, Nanp, Stt3a, Tlcd4, Tmem123, Ube2d1

microRNA: rno-miR-3566
